Set: hair follicle bulge
Species: Homo sapiens
Database: Harmonizome dataset TISSUES Text-mining Tissue Protein Expression Evidence Scores
Description: The bulge is located in the outer root sheath at the insertion point of the arrector pili muscle. It houses several types of stem cells, which supply the entire hair follicle with new cells, and take part in healing the epidermis after a wound. (BRENDA Tissue and Enzyme Source Ontology, BTO_0004904)
Set type: tissue
Association: protein-tissue associations from automated text-mining of biomedical literature
Measurement: association by text-mining

Genes (90):
- KRT15 (keratin 15)
- CD200 (CD200 molecule)
- EGFL6 (EGF like domain multiple 6)
- NES (nestin)
- CD34 (CD34 molecule)
- LGR5 (leucine rich repeat containing G protein-coupled receptor 5)
- LGR6 (leucine rich repeat containing G protein-coupled receptor 6)
- LHX2 (LIM homeobox 2)
- KRT1 (keratin 1)
- LRIG1 (leucine rich repeats and immunoglobulin like domains 1)
- NPNT (nephronectin)
- PHLDA1 (pleckstrin homology like domain family A member 1)
- MED1 (mediator complex subunit 1)
- KRT12 (keratin 12)
- KRT19 (keratin 19)
- DSG1 (desmoglein 1)
- POFUT1 (protein O-fucosyltransferase 1)
- ITGA6 (integrin subunit alpha 6)
- DKK3 (dickkopf Wnt signaling pathway inhibitor 3)
- HOXC13 (homeobox C13)
- CLEC2A (C-type lectin domain family 2 member A)
- KRT14 (keratin 14)
- AMIGO2 (adhesion molecule with Ig like domain 2)
- DKK4 (dickkopf Wnt signaling pathway inhibitor 4)
- FLG (filaggrin)
- BCAP31 (B cell receptor associated protein 31)
- WNT16 (Wnt family member 16)
- FZD3 (frizzled class receptor 3)
- KRT10 (keratin 10)
- SIN3A (SIN3 transcription regulator family member A)
- GLI1 (GLI family zinc finger 1)
- DSG3 (desmoglein 3)
- LORICRIN (loricrin cornified envelope precursor protein)
- FZD5 (frizzled class receptor 5)
- FST (follistatin)
- SMO (smoothened, frizzled class receptor)
- SOX9 (SRY-box transcription factor 9)
- RBPJ (recombination signal binding protein for immunoglobulin kappa J region)
- LEF1 (lymphoid enhancer binding factor 1)
- BMP5 (bone morphogenetic protein 5)
- DLX3 (distal-less homeobox 3)
- GAS1 (growth arrest specific 1)
- NFATC1 (nuclear factor of activated T cells 1)
- DSG2 (desmoglein 2)
- SEPTIN4 (septin 4)
- TFRC (transferrin receptor)
- RSPO1 (R-spondin 1)
- KRT17 (keratin 17)
- BCL11B (BCL11 transcription factor B)
- ARHGAP1 (Rho GTPase activating protein 1)
- WNT7B (Wnt family member 7B)
- WIF1 (Wnt inhibitory factor 1)
- MCAM (melanoma cell adhesion molecule)
- WNT3A (Wnt family member 3A)
- FLCN (folliculin)
- CD24 (CD24 molecule)
- WNT7A (Wnt family member 7A)
- KRT3 (keratin 3)
- WNT10B (Wnt family member 10B)
- NOTCH1 (notch receptor 1)
- LRP6 (LDL receptor related protein 6)
- PDSS1 (decaprenyl diphosphate synthase subunit 1)
- FZD1 (frizzled class receptor 1)
- S100A6 (S100 calcium binding protein A6)
- DIO2 (iodothyronine deiodinase 2)
- SOX2 (SRY-box transcription factor 2)
- RIPK1 (receptor interacting serine/threonine kinase 1)
- MITF (melanocyte inducing transcription factor)
- NECTIN1 (nectin cell adhesion molecule 1)
- NANOG (Nanog homeobox)
- CASK (calcium/calmodulin dependent serine protein kinase)
- TMSB4X (thymosin beta 4 X-linked)
- CD8B (CD8 subunit beta)
- TYR (tyrosinase)
- SMARCA4 (SWI/SNF related BAF chromatin remodeling complex subunit ATPase 4)
- VDR (vitamin D receptor)
- HDAC2 (histone deacetylase 2)
- NID1 (nidogen 1)
- ILK (integrin linked kinase)
- FBN1 (fibrillin 1)
- ADAM17 (ADAM metallopeptidase domain 17)
- S100A4 (S100 calcium binding protein A4)
- UCP3 (uncoupling protein 3)
- CADM1 (cell adhesion molecule 1)
- RUNX1 (RUNX family transcription factor 1)
- JAG1 (jagged canonical Notch ligand 1)
- CLDN1 (claudin 1)
- KLF4 (KLF transcription factor 4)
- CLDN7 (claudin 7)
- HDAC1 (histone deacetylase 1)
